# Hepatitis

Organism: Homo sapiens
Source: Harmonizome dataset DisGeNET Gene-Disease Associations
Set type: disease
Association: gene-disease associations curated from genetic association studies
Measurement: genetic association by data aggregation from genome-wide association and other genetic association studies

Genes (559):
AASS, ABCB1, ABCB4, ABCC1, ABCC2, ABCC6, ABI1, ACKR2, ACKR3, ACOX3, ACSL1, ACTA2, ACTB, ACTN4, ACTR3, ADAM17, ADAM8, ADIPOQ, AFP, AGA, AGT, AHR, AICDA, AIFM1, ALB,
ALDH1L2, ALDH9A1, ALDOB, AMBP, ANGPTL3, ANGPTL4, ANXA2, ANXA6, APOA1, APOBEC3G, APOE, APOH, APOM, APRT, AREG, ARG1, ARNT, ATF3, ATG5, ATOH8, ATOX1, ATP6V1D, ATP7A, ATP7B, B2M,
BAX, BCL2, BCR, BDH1, BDKRB2, BECN1, BLVRB, BPNT1, BRCA1, BRD4, BTD, C3, CA3, CADPS2, CALCA, CALR, CANX, CAP1, CASP3, CAT, CAV1, CCDC80, CCL2, CCL3, CCL4,
CCL4L1, CCL4L2, CCL5, CCNE1, CCNE2, CCR2, CCR5, CCR6, CCS, CCT3, CCT5, CD14, CD151, CD163, CD274, CD40LG, CD68, CD69, CD74, CD81, CDC25B, CDH1, CDK1, CDKN2A, CDKN2B,
CDS1, CELA1, CFAP20, CFH, CHRM3, CIDEC, CKB, CKS1B, CKS2, CLOCK, CLU, COL14A1, COL1A2, COL3A1, COMMD1, COQ9, COX17, CP, CPE, CPS1, CR1, CRP, CSF3, CSF3R, CSTB,
CTAG1A, CTAG1B, CTNNB1, CTSE, CXCL1, CXCL10, CXCL11, CXCL2, CXCL8, CXCR2, CXCR4, CYP1A2, CYP2A6, CYP2A7, CYP2B6, CYP2C19, CYP2C9, CYP2D6, CYP2E1, CYP3A4, CYP7A1, CYP8B1, DBT, DCTN4, DDB1,
DDC, DGAT2, DHFR, DHRS7, DLAT, DNAJB9, DNAJC12, DNMT1, DNMT3A, DNMT3B, DSC2, E2F1, EBI3, ECE1, ECHDC1, ECHS1, EDEM1, EIF1, EIF2AK1, EIF4EBP2, EMB, ENO1, EPCAM, EPHX1, EPO,
ERLEC1, ERN1, F10, F2RL3, F3, F5, FADS1, FADS2, FAS, FASN, FCGR3A, FCGR3B, FCMR, FGA, FGF1, FGF19, FGL2, FLT1, FMO3, FN1, FOXC1, FOXO1, FTL, GABPA, GADD45A,
GANAB, GAPDH, GC, GCG, GCLC, GCLM, GDA, GDI1, GGH, GH1, GNMT, GORASP1, GOT1, GPC3, GPD1, GPT, GPX1, GRK4, GSDMD, GSN, GSR, GSTA4, GSTM1, GSTM2, GSTM3,
GSTM4, GSTO1, GSTP1, GSTT1, GTF2H1, GUSB, HACL1, HADHA, HAO2, HAVCR1, HBA2, HCAR2, HFE, HGF, HGFAC, HLA-A, HLA-B, HLA-DQA1, HLA-DQB1, HLA-DRB1, HMGB1, HMGCR, HMOX1, HNF4A, HP,
HPD, HPGDS, HPRT1, HPX, HRH2, HSPA1B, HSPA1L, HSPA4, HSPA5, HTR7, ICAM1, IFNA1, IFNA13, IFNA2, IFNAR1, IFNB1, IFNG, IFNL3, IGF1, IGF2, IKBKG, IL10, IL11, IL15, IL17A,
IL18, IL18R1, IL1A, IL1B, IL1R2, IL1RN, IL2, IL21, IL22, IL4, IL5, IL6, IMMT, IRAK1, IRF3, IRF7, ITGA5, ITGAV, ITGB2, ITPR1, ITPR3, JUN, JUND, KHDRBS1, KITLG,
KNG1, KRT18, KRT19, KRT20, KRT7, KRT8, LAG3, LAP3, LBP, LCN2, LGALS1, LGALS3, LGALS3BP, LIPC, LRAT, LTB4R, LTF, LYVE1, MAP1LC3B, MAP3K5, MARCKS, MAT1A, MCCC1, MDH1, MDM2,
ME1, MED1, MET, MFAP1, MFGE8, MIF, MIP, MKI67, MMP2, MMP3, MMP7, MMP9, MMRN1, MPO, MRPL28, MS4A1, MST1, MST1R, MT-CO2, MT1A, MTHFR, MTPN, MVK, MYC, MYD88,
NAIP, NAT2, NCAM1, NDUFS3, NFE2L2, NFKB1, NFXL1, NGF, NLRP3, NME2, NOS2, NOSTRIN, NOTCH1, NOX4, NR0B2, NR1H3, NR1H4, NR1I2, NR1I3, NR2F2, NR5A2, NREP, NUP62, NXT1, OAS1,
OCIAD1, OGDH, OGG1, OR51E2, OTC, P4HB, PAEP, PAH, PAK3, PAN2, PANX1, PARK7, PC, PCOLCE, PCYT1A, PDCD1, PDIA3, PDK4, PDLIM5, PDSS2, PECAM1, PEX11A, PGM1, PIK3CA, PIK3CB,
PIK3CD, PIK3CG, PINX1, PLAT, PLG, PLK1, PLS3, PMCH, PMM1, PNP, PNPLA3, PNRC1, POLG, POLR2G, PON1, POT1, POTEF, PPARA, PPARG, PPIG, PPTC7, PRKCD, PRKDC, PRNP, PRPF31,
PSMD10, PTF1A, PTGS2, PTX3, PUM1, PYGL, PZP, RASA1, RASSF1, RBM45, RBP1, RDH13, REEP5, RELA, RGN, RIPK3, RPS27, S100A11, S100A4, S100A9, SATB1, SELENBP1, SENP2, SERPINA6, SERPINB3,
SERPING1, SESN2, SFRP1, SFRP2, SFRP5, SGF29, SHC1, SIRT1, SIRT6, SLC10A7, SLC13A4, SLC17A5, SLC22A8, SLC25A29, SLCO1B3, SLPI, SMAD2, SMPD1, SNX18, SOAT1, SOCS3, SOD1, SOD2, SOD3, SORD,
SORL1, SPIN2A, SPINK1, SPINT1, SPP1, SQSTM1, SRP72, ST14, STAT1, STAT3, STS, SUB1, SULF1, SULT1C3, SULT1E1, SULT2B1, SUOX, SYK, SYT1, TAGLN2, TALDO1, TAP2, TAT, TBXA2R, TCF4,
TCTN1, TERF1, TERT, TF, TFEB, TFF3, TGFA, TGFB1, TGFBR1, THPO, TICAM1, TIMP1, TIMP2, TIMP3, TLR2, TLR3, TLR4, TLR5, TLR7, TLR9, TMBIM6, TMED7, TMEM117, TMEM164, TMEM38B,
TNF, TNFRSF12A, TNFRSF1A, TNFRSF9, TNFSF10, TP53, TRA2B, TRIM69, TRPV1, TRPV2, TSLP, TTR, TUBA1A, TUBB4B, UBA5, UBD, UCP2, UFC1, UFM1, UFSP1, UGT1A9, UNC93B1, USP5, VCAM1, VDR,
VEGFA, VIM, VIPR1, VWF, WASL, WNK1, XRCC1, XYLB, ZDHHC23

Link: https://www.disgenet.org/browser/0/1/0/C0524912
